Gene list: U118MG CENTRAL NERVOUS SYSTEM TenPx26
Species: Homo sapiens
Database: Enrichr library CCLE Proteomics 2020
Set type: proteins with high abundance in a cell line or tissue by mass spectrometry
Resource: https://portals.broadinstitute.org/ccle

Genes (825):
FBXO17, XRCC6, UBA7, CADM1, PARVB, PREX1, SLC25A26, MORF4L2, PIK3R6, CD99, SOAT1, FMNL2, MUC19, LUM, KANK4, NT5E, ASB1, RRAS, HECW2, DDB2, SNX13, ORMDL3, RAB40C, FSTL1, P4HA2,
ITGA11, GNG5, EEA1, SLC30A7, FNDC3A, GLI3, BBS2, PIGK, IFT38, ADCY9, TSPO, APMAP, RHBDF1, IGFBP3, ARMCX1, RAB3B, RAB12, HEG1, MYADM, SLC14A1, TPCN1, SAMD4A, AGO4, ZNF587, CYB5R3,
SUN2, LOXL2, NCEH1, BNIP3L, SFXN3, PTPN22, KDELR1, AP2A1, ZNF317, CLMP, PHF1, ANGPTL2, OCC1, EAF2, MRC2, SYNJ1, TCAIM, RNF43, RAB22A, TIGD5, CACNA2D2, REV3L, GSTM2, DYNC2I1, GNA12,
ELMO2, CHPT1, FST, SLC22A17, CASTOR1, MATN2, F2R, SACS, SERPINB2, STRIP2, NDN, ST18, CEP162, TPBG, PCDH7, DMD, EPHA5, VASN, RER1, HACE1, PLEKHS1, FBXL12, ANO10, OSBPL1A, NCSTN,
STS, GJA1, SLCO4A1, SMPDL3A, CPQ, ADM, TBC1D8, PCDHGC4, DNAJC25, YES1, PRCP, ZNF654, SBNO2, ARL2, PAX3, LPAR1, SESN3, NCAM2, PAPPA, FGF13, EID2, TMEM120A, AP2S1, FRMD6, SERINC3,
KDSR, SNX21, PTX3, SERPINE2, FABP3, EPG5, SPTLC3, MME, COLGALT1, EML1, PSEN1, APH1B, ITPR1, PNMA2, VCAM1, H1-6, TSLIG3A, GFAP, FKBP8, PEAK1, PLCB1, CADPS2, PNPLA6, RRBP1, SERPINB8,
PLA2G2D, PDGFRA, NR3C2, ACSS3, NPC1, SLC16A3, RAB27B, RHOC, EFEMP2, MTMR3, HPCA, CD33, SPHK2, ARLN, TMEM237, UBE3B, P3H1, NPTX1, ACVR1, CLCN7, HRH1, DRAM2, CDH11, WDR24, TMC6,
NAV3, SHROOM2, DENND2B, LOXL1, GOLGA4, TLN2, ZNF771, UST, ARL6IP5, FBXW2, GFRA2, GSTM1, CD276, HIPK1, DCUN1D3, SLC25A12, HIP1, CD44, SNTB2, RNF11, PDGFRB, EBF1, ZNF525, ZNF561, INTS10,
LAMC1, SYT7, FAM114A1, ADAMTS1, CARD16, APLP1, PCYOX1, REEP2, NR1D1, BET1, MINK1, ATP2B4, LSS, PTN, GRAP2, LMF2, ANXA5, ORAI1, GSDME, FADS2, TMEM167A, LARP6, SEC61A1, RETSAT, GNA11,
PLEKHG5, CCN1, FSTL5, TEAD1, VAMP2, NRP1, RHOA, EPHA4, KIF1B, PIGQ, PSD3, ZNF667, SDC2, PLOD3, IGFBP7, KCTD17, INHBE, CEP89, CTNNBIP1, TFPI2, RNF121, SLC35D1, ZNF562, CLGN, PLOD2,
CKAP4, LHFPL2, CDH13, LAMB2, PRKCE, FYCO1, ACO1, SRPX, TMEM260, CROT, IFT80, SEC63, HS6ST1, VMA12, CLK3, NAGPA, PIGG, SFRP1, FNDC3B, EXOC6B, KBTBD8, GZF1, PICALM, RASSF8, STK16,
BBS1, PLOD1, PALM2AKAP2, ITGB1, PLSCR3, ARL10, DNAJC13, UTRN, WLS, PMAIP1, PIGB, FBN2, LAMA4, MTCH1, USP20, IRX5, VKORC1, PIP4P1, IFT172, TMEM43, ECM1, NCALD, APOL6, TMEM245, ESRRB,
RAB34, GREB1, MOV10, P3H3, PCDHGB2, ARL4C, GBE1, SYDE1, CTSL, ADAMTSL1, ARL6IP1, TGFB1I1, NOTCH2, ARL6IP6, COL4A1, SNX9, SGCD, DDB1, DKK3, ZNF324, ATL3, TMX3, CENPB, C6orf136, PDE5A,
SPARC, PRDM1, B4GALT7, SNED1, EMILIN1, COL4A2, PDZRN3, USP35, CD109, NBAS, NAGLU, P4HA1, POLI, PCIF1, STEAP3, DDR2, INO80D, PRSS23, SLC25A36, SPANXB1, ATRN, RDH11, CPT1C, CSGALNACT1, CREB5,
GOLT1B, HP, STX4, ABTB1, PIGT, STRADB, EXOC3L4, ARF6, CTDNEP1, SYNE3, PPP2R5B, N4BP2L1, WASF3, RTN4, MGAM, CALU, FGFRL1, FITM2, CTBS, NOVA1, PDGFC, PLAU, TMEM230, LDB3, SEMA4F,
RND3, STARD3NL, SLC2A13, ARMCX4, RNF26, IKBIP, CHST14, FERMT2, BFAR, DOCK4, SIL1, KATNIP, SEMA5A, THRA, ZCCHC24, UBIAD1, SLC39A13, RFTN1, MEGF6, CENPN, PRKCA, PDE6C, NFIX, SVEP1, DENND5A,
ATP10D, BTN3A3, BMERB1, PITPNC1, DHX40, MDFIC, COL6A2, PCDHB8, FKBP10, VDR, CTSB, BCHE, FRMD4A, MYLK, PIP4P2, CTTNBP2, SAMD8, SLC27A1, GUSB, CNEP1R1, STK31, FOXG1, KLHL22, TPRA1, ANPEP,
MYOC, MMP1, ELOVL5, FAT4, LRP2, TBC1D14, HACD1, CLK1, INVS, GNS, CACTIN, RBPJ, HCFC2, NECTIN3, PEX5L, LRP1, VEPH1, ITGA5, DNER, GNG10, ITGB5, RAB30, RGS20, SERAC1, DZIP3,
PRKCB, APLF, DCAF17, CUL7, ECE1, FN1, GALK2, AXL, COLEC12, SIN3B, FAM234A, NOMO1, PCOLCE2, CLU, PRAF2, ROBO1, EMP3, CDIPT, STXBP3, TMX4, IFT57, HYCC1, LGALS1, KAT2B, LVRN,
RDH14, EDEM1, TENM4, PIWIL1, RABAC1, SLC25A42, DNAH11, CDH4, LOXL3, RHOT1, GBP3, WNT5B, COPZ2, SLC38A4, FASTK, FAM120C, HFE, APPL2, CYP2U1, FOXC1, ITGA10, UBXN8, NPTX2, SLC39A14, RAB23,
SLC25A29, TLE2, FRMD5, ZNF668, GID4, HSPG2, SEC22B, SYNC, SLC37A2, MMP14, CYBRD1, SSR3, BAALC, TMEM184B, USP31, RECK, MIMS2, ANKRD18B, ENPP1, AGPAT3, CYB561A3, VCAN, HSD3B7, SLC4A7, SLC4A8,
LTBP1, PCOLCE, ICMT, NEGR1, TLCD3A, MFSD1, PXK, FZD8, CAVIN1, PLA2G4A, SGSH, ZEB2, GPX8, MEST, ZNF433, TRIM46, DAB2, SBSN, CIRSR, RECQL, SKI, CLDN18, KIF7, TCN2, ANG,
TEP1, PLAUR, TSR3, GUCY1B1, AKAP6, CASP1, TGFBR3, COL5A1, DES, SGPP1, NID2, NR1H2, KIF13A, MAP1B, ST7, TBC1D23, LEMD2, COL6A3, SLC41A2, SNX14, MMP3, ATR, IPO13, RAB13, HK1,
HPCAL1, TFRC, SGCE, PLCXD3, TMEM109, NLGN1, RETREG2, LRRC15, ARHGEF40, COL14A1, MIGA1, ZC3H7B, ARF4, MOXD1, CIT, KCNMA1, FAM8A1, ABI3BP, GPC6, MICU2, CTSA, OSBP2, DTWD1, SEC61B, DST,
IGFBP4, PID1, CUL9, CACNA1F, BTN3A2, TCEAL3, CTNNAL1, TMCO4, STX8, XAF1, SPSB2, SCARA3, SLC6A15, WNT5A, CD47, MFAP2, CCPG1, ABLIM3, METRNL, CDH10, SULF1, ASPM, TMEM47, PRPF8, SUN1,
TNFAIP3, LMAN1, PIGU, BCAP29, CD81, ATRIP, SNTB1, RASSF6, MED12L, CYP51A1, NLK, SRGN, LDLR, C1R, ABCC1, NFASC, ELAPOR2, COL16A1, NAIP, SNX29P2, PTGS2, CAV1, MYNN, B3GNT1, USP53,
COL1A2, MPG, TRAF7, SNRPD1, CLCN6, GPR39, ATP8B2, GDAP2, PIGN, KANK2, H6PD, WIPI1, ATL1, AASS, NPHP3, ZMAT4, RAB8A, SYNE1, ATP1A2, TMTC3, RTL8C, FAM167A, NTNG1, RELCH, SCUBE2,
MTFR2, IFI44, RAB31, HPD, RAD51D, SLC39A7, PLSCR4, TMEM214, DOCK10, PLEKHM2, VAMP5, SLC25A30, TNC, GLIPR1, CSPG4, ARSG, RRAGA, PRRX1, RAB29, GNAI2, RGS17, HTRA1, SRD5A1, PIGS, ZHX3,
SAMD9L, DPP4, MAP4K4, LNX1, ITGBL1, EFEMP1, SEMA6D, ITPR3, VIM, QPCTL, ARMCX2, COL6A1, LRIG1, FBN1, SMPD1, NAP1L5, GNB3, ANTXR2, MMP2, HERPUD2, COPS7A, GSTM4, ALK, STK35, CSGALNACT2,
SCAMP4, LOX, RNF24, FAP, DYNC2H1, MFSD12, SLC22A23, DDOST, ZBTB20, CCDC80, MPV17L2, SRL, POMT1, ABHD2, ZNF521, DALRD3, CD151, PTGIS, STEAP1, DSTYK, FMNL3, DIXDC1, USE1, SLC35E1, VEGFC,
CA5B, NTN4, FOXP1, DTNA, ZBTB8A, SNX29, MGLL, TMTC4, EHD2, FCGRT, GPNMB, SGCB, DDO, BORCS8, CNTNAP1, CORO2B, SLC25A32, TSPAN4, PTGS1, TCIRG1, DIPK2A, SOD2, PCDHB10, NRSN2, GPN2,
GPR161, ERCC4, NFIC, CDH2, GBP2, HSPB6, TNFRSF11B, PALMD, CELSR3, AP2M1, TLL2, PROS1, CEP250, STAG1, NR4A1, MAP1A, HMGA2, MUL1, CRTAP, ITIH2, RRAGC, ENG, CXCL6, ATP9B, PKD2,
CBY1, RAB11FIP5, DCTN5, PLPP3, HLTF, JOSD1, BACE1, ATPAF2, POSTN, TRIML2, LLGL1, SEMA3C, AMPH, DNAJC16, ATP2B1, WDR5B, THSD4, AP2B1, DNAJB5, PTPRG, DCN, TRIOBP, DPF1, FAM186A, IFFO1
